Organism: Homo sapiens
Source: Harmonizome dataset HMDB Metabolites of Enzymes
Set type: metabolite
Association: protein-metabolite associations by manual literature curation
Measurement: association by literature curation

Genes (80):
- ACAP1 (ArfGAP with coiled-coil, ankyrin repeat and PH domains 1)
- ASAP1 (ArfGAP with SH3 domain, ankyrin repeat and PH domain 1)
- ATP10A (ATPase phospholipid transporting 10A (putative))
- ATP10B (ATPase phospholipid transporting 10B (putative))
- ATP10D (ATPase phospholipid transporting 10D (putative))
- ATP11A (ATPase phospholipid transporting 11A)
- ATP11B (ATPase phospholipid transporting 11B (putative))
- ATP11C (ATPase phospholipid transporting 11C (ATP11C blood group))
- ATP8A1 (ATPase phospholipid transporting 8A1)
- ATP8A2 (ATPase phospholipid transporting 8A2)
- ATP8B1 (ATPase phospholipid transporting 8B1)
- ATP8B2 (ATPase phospholipid transporting 8B2)
- ATP8B3 (ATPase phospholipid transporting 8B3)
- ATP8B4 (ATPase phospholipid transporting 8B4 (putative))
- ATP9A (ATPase phospholipid transporting 9A)
- CAVIN2 (caveolae associated protein 2)
- INPP5D (inositol polyphosphate-5-phosphatase D)
- INPPL1 (inositol polyphosphate phosphatase like 1)
- PIGA (phosphatidylinositol glycan anchor biosynthesis class A)
- PIGB (phosphatidylinositol glycan anchor biosynthesis class B)
- PIGC (phosphatidylinositol glycan anchor biosynthesis class C)
- PIGF (phosphatidylinositol glycan anchor biosynthesis class F)
- PIGG (phosphatidylinositol glycan anchor biosynthesis class G (EMM blood group))
- PIGH (phosphatidylinositol glycan anchor biosynthesis class H)
- PIGL (phosphatidylinositol glycan anchor biosynthesis class L)
- PIGM (phosphatidylinositol glycan anchor biosynthesis class M)
- PIGN (phosphatidylinositol glycan anchor biosynthesis class N)
- PIGO (phosphatidylinositol glycan anchor biosynthesis class O)
- PIGQ (phosphatidylinositol glycan anchor biosynthesis class Q)
- PIGS (phosphatidylinositol glycan anchor biosynthesis class S)
- PIGT (phosphatidylinositol glycan anchor biosynthesis class T)
- PIGU (phosphatidylinositol glycan anchor biosynthesis class U)
- PIGV (phosphatidylinositol glycan anchor biosynthesis class V)
- PIGW (phosphatidylinositol glycan anchor biosynthesis class W)
- PIGX (phosphatidylinositol glycan anchor biosynthesis class X)
- PIGY (phosphatidylinositol glycan anchor biosynthesis class Y)
- PIGZ (phosphatidylinositol glycan anchor biosynthesis class Z (Gwada blood group))
- PIK3C3 (phosphatidylinositol 3-kinase catalytic subunit type 3)
- PIK3CA (phosphatidylinositol-4,5-bisphosphate 3-kinase catalytic subunit alpha)
- PIK3CB (phosphatidylinositol-4,5-bisphosphate 3-kinase catalytic subunit beta)
- PIK3CD (phosphatidylinositol-4,5-bisphosphate 3-kinase catalytic subunit delta)
- PIK3CG (phosphatidylinositol-4,5-bisphosphate 3-kinase catalytic subunit gamma)
- PIP4P1 (phosphatidylinositol-4,5-bisphosphate 4-phosphatase 1)
- PIP4P2 (phosphatidylinositol-4,5-bisphosphate 4-phosphatase 2)
- PISD (phosphatidylserine decarboxylase)
- PITPNA (phosphatidylinositol transfer protein alpha)
- PITPNB (phosphatidylinositol transfer protein beta)
- PITPNC1 (phosphatidylinositol transfer protein cytoplasmic 1)
- PITPNM1 (phosphatidylinositol transfer protein membrane associated 1)
- PITPNM2 (phosphatidylinositol transfer protein membrane associated 2)
- PITPNM3 (PITPNM family member 3)
- PLA1A (phospholipase A1 member A)
- PLCB1 (phospholipase C beta 1)
- PLCB2 (phospholipase C beta 2)
- PLCB3 (phospholipase C beta 3)
- PLCB4 (phospholipase C beta 4)
- PLCD1 (phospholipase C delta 1)
- PLCD3 (phospholipase C delta 3)
- PLCD4 (phospholipase C delta 4)
- PLCE1 (phospholipase C epsilon 1)
- PLCG1 (phospholipase C gamma 1)
- PLCG2 (phospholipase C gamma 2)
- PLCH1 (phospholipase C eta 1)
- PLCH2 (phospholipase C eta 2)
- PLCXD1 (phosphatidylinositol specific phospholipase C X domain containing 1)
- PLCXD2 (phosphatidylinositol specific phospholipase C X domain containing 2)
- PLCXD3 (phosphatidylinositol specific phospholipase C X domain containing 3)
- PLCZ1 (phospholipase C zeta 1)
- PLEKHA8 (pleckstrin homology domain containing A8)
- PLSCR1 (phospholipid scramblase 1)
- PLSCR2 (phospholipid scramblase 2)
- PLSCR3 (phospholipid scramblase 3)
- PLSCR4 (phospholipid scramblase 4)
- PLSCR5 (phospholipid scramblase family member 5)
- PLTP (phospholipid transfer protein)
- PREX1 (phosphatidylinositol-3,4,5-trisphosphate dependent Rac exchange factor 1)
- PTDSS1 (phosphatidylserine synthase 1)
- PTDSS2 (phosphatidylserine synthase 2)
- PTEN (phosphatase and tensin homolog)
- TPTE2 (transmembrane phosphoinositide 3-phosphatase and tensin homolog 2)

Gene set: PIP(18:1(9Z)/20:3(5Z,8Z,11Z))
Link: http://www.hmdb.ca/metabolites/HMDB09978
